Organism: Drosophila melanogaster
Source: FlyEnrichr library GO Biological Process GeneRIF
Set type: genes linked to the term through PubMed papers that mention both

Genes (9):
- Hs3st-A (Heparan sulfate 3-O sulfotransferase-A)
- Dsor1 (Downstream of raf1)
- Sulf1 (Sulfated)
- Hs3st-B (Heparan sulfate 3-O sulfotransferase-B)
- wg (wingless)
- RasGAP1 (Ras GTPase activating protein 1)
- SPARC (Secreted protein, acidic, cysteine-rich)
- trol (terribly reduced optic lobes)
- Cow (Carrier of Wingless)

Set: glycosaminoglycan catabolic process (GO:0006027)
